# cd33

Organism: Homo sapiens
Source: Harmonizome dataset GeneRIF Biological Term Annotations
Set type: biological term
Association: gene-biological term associations from literature-supported statements describing functions of genes
Measurement: association by literature curation

CD33 molecule.  (NCBI Entrez Gene Database, 945)

Genes (23):
ABCB1, ANPEP, CD14, CD19, CD22, CD2AP, CD33, CD34, CSF3, EPHA1, FCGR3A, FUT4, GOLM1, IL3RA, IL6, MS4A1, MS4A4A, MS4A6A, MS4A6E, MYC, PLAUR, SIGLEC7, TLR4
